GO term: mercury ion binding
Species: Homo sapiens
Database: Gene Ontology annotations
Description: Binding to a mercury ion (Hg2+).
Identifier: GO:0045340
Synonyms: Hg ion binding; mercury binding
Parent terms: is a transition metal ion binding
Aspect: molecular function
Evidence codes: IDA direct assay; IMP mutant phenotype

Genes annotated directly (3):
- PARK7 (Parkinsonism associated deglycase): enables, IDA PMID:23792957
- PLSCR1 (phospholipid scramblase 1): enables, IDA PMID:23659204
- PLSCR3 (phospholipid scramblase 3): enables, IMP PMID:31769662
